autosomal recessive sensory neuropathy with spastic paraplegia
Xenopus tropicalis, Alliance of Genome Resources disease annotations

A hereditary sensory and autonomic neuropathy that has material basis in homozygous mutation in the CCT5 gene on chromosome 5p15.2.

Identifier: DOID:0061188
Synonyms: CCT5-RELATED DISORDER; HEREDITARY SENSORY AND AUTONOMIC NEUROPATHY WITH SPASTIC PARAPLEGIA
Parent terms: is a hereditary sensory and autonomic neuropathy; is a autosomal recessive disease; is a motor peripheral neuropathy
Evidence codes: IEA electronic annotation

Associated genes (1):
- cct5 (chaperonin containing TCP1 subunit 5): implicated via orthology, IEA based on CCT5 (Hsa)
